Organism: Caenorhabditis elegans
Source: Gene Ontology annotations
Aspect: biological process
Evidence codes: IBA biological aspect of ancestor; IEA electronic annotation; ISS sequence or structural similarity

Genes annotated directly (1):
- icl-1 (Malate synthase): involved in, IEA; IBA; ISS PMID:11922622

GO term: glyoxylate cycle
A modification of the TCA cycle occurring in some plants and microorganisms, in which isocitrate is cleaved to glyoxylate and succinate. Glyoxylate can then react with acetyl-CoA to form malate.
Identifier: GO:0006097
Synonyms: glyoxylate bypass
Parent terms: is a carbohydrate metabolic process; is a glyoxylate metabolic process
